microRNA set: regulation of phosphorus metabolic process (GO:0051174)
Species: Rattus norvegicus
Database: miEAA, GO Annotations indirect mature

microRNAs (1):
rno-miR-214-3p
